estrogen receptor binding
Homo sapiens, Harmonizome dataset GO Molecular Function Annotations 2015

Interacting selectively and non-covalently with an estrogen receptor. (Gene Ontology, GO_0030331)

Link: http://amigo.geneontology.org/amigo/term/GO:0030331
Set type: molecular function

Genes (30):
CCDC62 CNOT1 CTNNB1 DDX17 DDX5 DDX54 DNAAF4 FOXL2 ISL1 LEF1 MED1 MMS19 NCOA1 NCOA6 NKX3-1 NRIP1 NSD1 PADI2 PHB2 PPARG PPARGC1B PPID PRMT2 RERG SRC
STRN TAF10 TRIP4 WIPI1 ZNF366
